Organism: Homo sapiens
Source: miEAA, miRBase Seed family mature

microRNAs (1):
- hsa-miR-4501

microRNA set: AUGUGAC
